# ZNF280C (zinc finger protein 280C)

Organism: Homo sapiens
Source: ChEA3 tissue library, prostate
Content: genes co-expressed with the factor in samples of this tissue

Co-expressed genes (300):
C18ORF21, DSTNP1, SNRPD1, FOSL1, H2BC7, RAD18, CA5BP1, CDC27P1, TRBV10-3, DCAF13, SLC4A1AP, MUC7, TRBVA, ZFP91-CNTF, GORASP2, NOL7, PROSER1, TASOR, SKP2, FOXA2, TRBJ1-2, FANCM, CABLES2, ATP5PF, NAE1,
SOCS4, OXTR, TRMT5, MAPK1IP1L, SRGN, TBC1D31, CCT4, H2BC18, H2BC21, TRBV10-1, ABHD5, TRBV24-1, LSM1, KIAA0586, ECD, GPATCH4, WDCP, H2BC12, WDR43, SAR1A, ZNF639, ZNF35, REXO1L2P, BRCC3, ZSCAN22,
TRBV5-7, CTD-2557P19.4, TRBV2, SENP1, PPP6R3, LSM12P1, TRBV12-4, NIN, ZNF398, PHACTR3, CORO1C, BUB1, CIT, UTP3, AC243587.1, HMGN2P5, INTS2, DDX10, CDC27, CLSPN, UTP20, IGF2BP2, PRR11, TRBV8-2, RPP40,
EIF5, WDR36, NCAPH, AC008522.1, INTS13, CENPE, H2AC16, GIGYF2, GBX2, TRMT6, ZWINT, ZNF41, KIAA1549L, TMEM69, DDRGK1, BNIP3P4, NPAT, PSMD1, CLOCK, ZNF281, PUM3, SPAG1, TAF2, TXLNG, H2AC12,
PSMF1, TOMM70, SAMD8, FBXO5, ANKRD17, CFAP418, POM121, H2BC3, LLPH, POLR3B, FUT8, CNOT1, ASAP1, H2BC4, ABI3BP, GNAZ, PTPN2, NTSR1, REST, CISD1, GNAI2P2, MFAP1, KIF20B, ERCC6, SNAPC1,
GPX8, ALKBH8, PAPOLA, LNPK, PRR20C, PAK2, ICMT, CHRAC1, FGF1, POLR1C, NIPA1, NAA25, ZNF184, KNL1, BRMS1, XRN2, CEP135, PALS1, YES1, OLA1, MTERF3, PRRC2C, PNO1, PLAGL2, CKAP2,
NOL10, PIEZO1P2, BRIP1, SMARCAD1, RP11-342M3.2, CWC22, BMS1, GPHN, TRBJ1-1, NEIL3, VEPH1, NUP153, RP11-449H3.3, MYO5A, C9orf78, RPL36AL, SUN5, ZNF286A, RAB7A, CTD-2651C21.3, SAP130, ASXL2, MED1, NOG, MPHOSPH10,
RBM12, ELOC, RAB8A, SCGB3A2, ANLN, CFAP20DC, NIFK, ASAP2, POC5, MKI67, MOCS2, CEBPZ, KIF15, C1GALT1, INSYN2B, POLG2, TBP, SRPK1, CEP128, UPF3B, MROH3P, R3HDM1, TBC1D23, BRAP, SART1,
DEK, KDELR2, THOC1, CEP120, COMMD3-BMI1, PCSK1N, GARIN3, SART3, TGFB1, CCNK, RP11-794P6.2, CARMIL1, DUX4L33, CPSF3, INTS8, AHCTF1, MYCBP, LIN54, SCFD2, AQR, CUL2, VCPIP1, COX16, NUCLEOLIN, NKRF,
GCSH, UTP15, ETAA1, RWDD2B, MIS18BP1, UTP6, SBNO1, PWP1, NUP214, SEC24B, DUSP29, PDCD10, SRGAP1, SAMD12, GRPEL2, UTP14A, NDC80, SAGE4P, LRP8, CENPI, MYH15, VDAC2, BFAR, POLQ, DNAJC11,
CCDC43, EIF3CL, MAK16, VRK2, KLHL11, MED14, EIF3A, ANAPC1, DNAJC2, ARL13B, FBN2, DDX20, EIF2S1, EZH2, CTCF, SNX6, ALG3, SLC36A4, PBDC1, POLA2, CSNK2A1, WDR75, TIMCC, LTV1, STYX,
MIS18A, DUSP12, PAX6, ORC2, SUPT16H, DUSP8P5, SLC25A19, FKBP4P8, DUX4L25, SPIRE1, ZFHX4, NSF, CD68, ANKIB1, RINT1, OSBPL11, EIF1AD, RAD21, MTIF2, TRBV5-6, PSMC1, BUB3, UXS1, CYP11B1, LSG1
